# protein localization to Cajal body

Organism: Mus musculus
Source: Gene Ontology annotations
Aspect: biological process
Evidence codes: IEA electronic annotation; ISO sequence orthology; ISS sequence or structural similarity

A process in which a protein is transported to, or maintained in, a location within a Cajal body.

Genes annotated directly (1):
- Wrap53 (WD repeat containing, antisense to Trp53): involved in, ISS; IEA; ISO

Identifier: GO:1904867
Synonyms: protein localisation in Cajal body; protein localisation to Cajal body; protein localization in Cajal body
Parent terms: is a protein localization to nuclear body
